Disease: small cell carcinoma
Species: Rattus norvegicus
Database: Alliance of Genome Resources disease annotations
Description: A carcinoma that is an undifferentiated neoplasm composed of primitive-appearing cells.
Identifier: DOID:0050685
Synonyms: oat cell carcinoma; oat cell carcinomas; SCCL; SCLC; SCLC1; small cell carcinomas
Parent terms: is a carcinoma
Child terms with annotated genes: lung small cell carcinoma (44); esophagus small cell carcinoma (1)
Evidence codes: IEA electronic annotation

Associated genes (10):
- Chi3l1 (chitinase 3 like 1): marker via orthology, IEA based on CHI3L1 (Hsa)
- Chrm3 (cholinergic receptor, muscarinic 3): marker via orthology, IEA based on CHRM3 (Hsa)
- Ikzf3 (IKAROS family zinc finger 3): marker via orthology, IEA based on IKZF3 (Hsa)
- Il6 (interleukin 6): marker via orthology, IEA based on IL6 (Hsa)
- Nqo1 (NAD(P)H quinone dehydrogenase 1): implicated via orthology, IEA based on NQO1 (Hsa)
- Rb1 (RB transcriptional corepressor 1): implicated via orthology, IEA based on RB1 (Hsa)
- Tert (telomerase reverse transcriptase): implicated via orthology, IEA based on TERT (Hsa)
- Tnf (tumor necrosis factor): marker via orthology, IEA based on TNF (Hsa)
- Tnfsf10 (TNF superfamily member 10): implicated via orthology, IEA based on TNFSF10 (Hsa)
- Wif1 (Wnt inhibitory factor 1): marker via orthology, IEA based on WIF1 (Hsa)

Further genes annotated to more specific terms (45):
Acvr1b, Apoa1, Apoc3, Atm, Atrx, Axin2, Bcl2, Ccnd1, Cdkn1b, Chrna3, Chrna5, Chrna9, Chrnb4, Csf1r, Cyp24a1, Dnmt3b, E2f1, Eef2, Fat1, Foxa1, Grp, Hbb-b1, Hbb-bt, Hbbl1, Hspa1b,
Itgb1, Kdm6a, Kmt2d, Krt14, Lama3, Lamb3, Lamc2, Max, Mthfr, Mtor, Pbrm1, Pik3r1, Ptk2, Rad52, Rarb, Rictor, Skp2, Tp73, Trpa1, Xpo5
